Organism: Mus musculus
Source: Gene Ontology annotations
Aspect: biological process
Evidence codes: IBA biological aspect of ancestor; IEA electronic annotation; IMP mutant phenotype; ISO sequence orthology; ISS sequence or structural similarity; NAS non-traceable author statement

Genes annotated directly (61):
- Ndufv2 (NADH:ubiquinone oxidoreductase core subunit V2): involved in, NAS PMID:30030361
- Sdhb (succinate dehydrogenase complex, subunit B, iron sulfur (Ip)): involved in, NAS PMID:30030361
- mt-Nd6 (NADH dehydrogenase 6, mitochondrial): involved in, NAS PMID:30030361
- Ndufc1 (NADH:ubiquinone oxidoreductase subunit C1): involved in, NAS PMID:30030361
- Ndufa1 (NADH:ubiquinone oxidoreductase subunit A1): involved in, NAS PMID:30030361
- Atp5me (ATP synthase membrane subunit e): involved in, IBA; IEA; ISO
- Ndufs5 (NADH:ubiquinone oxidoreductase core subunit S5): involved in, NAS PMID:30030361
- Sdhc (succinate dehydrogenase complex, subunit C, integral membrane protein): involved in, NAS PMID:30030361
- Ndufa7 (NADH:ubiquinone oxidoreductase subunit A7): involved in, NAS PMID:30030361
- Atp5pb (ATP synthase peripheral stalk-membrane subunit b): involved in, ISO
- Ndufs4 (NADH:ubiquinone oxidoreductase core subunit S4): involved in, NAS PMID:30030361
- Atp5f1e (ATP synthase F1 subunit epsilon): involved in, IBA; IEA
- Ndufb1 (NADH:ubiquinone oxidoreductase subunit B1): involved in, NAS PMID:30030361
- Sdhd (succinate dehydrogenase complex, subunit D, integral membrane protein): involved in, NAS PMID:30030361
- Ndufb8 (NADH:ubiquinone oxidoreductase subunit B8): involved in, NAS PMID:30030361
- Ndufa12 (NADH:ubiquinone oxidoreductase subunit A12): involved in, NAS PMID:30030361
- Ndufb2 (NADH:ubiquinone oxidoreductase subunit B2): involved in, NAS PMID:30030361
- Ndufb9 (NADH:ubiquinone oxidoreductase subunit B9): involved in, NAS PMID:30030361
- mt-Nd2 (NADH dehydrogenase 2, mitochondrial): involved in, NAS PMID:30030361
- Ndufs3 (NADH:ubiquinone oxidoreductase core subunit S3): involved in, NAS PMID:30030361
- Atp5f1c (ATP synthase F1 subunit gamma): involved in, ISO
- Mims2 (mitochondrial inner membrane scaffold 2): involved in, ISS; IEA; ISO
- mt-Nd5 (NADH dehydrogenase 5, mitochondrial): involved in, NAS PMID:30030361
- Ndufa6 (NADH:ubiquinone oxidoreductase subunit A6): involved in, NAS PMID:30030361
- Ndufa8 (NADH:ubiquinone oxidoreductase subunit A8): involved in, NAS PMID:30030361
- Stoml2 (stomatin (Epb7.2)-like 2): involved in, IMP PMID:23028053
- Ndufa11 (NADH:ubiquinone oxidoreductase subunit A11): involved in, NAS PMID:30030361
- mt-Nd3 (NADH dehydrogenase 3, mitochondrial): involved in, NAS PMID:30030361
- Ndufs8 (NADH:ubiquinone oxidoreductase core subunit S8): involved in, NAS PMID:30030361
- Atg5lrt (ATP synthase, H+ transporting, mitochondrial F0 complex, subunit G, retrotransposed): involved in, IBA
- Ndufb11 (NADH:ubiquinone oxidoreductase subunit B11): involved in, NAS PMID:30030361
- Ndufa13 (NADH:ubiquinone oxidoreductase subunit A13): involved in, NAS PMID:30030361
- Ndufa5 (NADH:ubiquinone oxidoreductase subunit A5): involved in, NAS PMID:30030361
- mt-Nd1 (NADH dehydrogenase 1, mitochondrial): involved in, NAS PMID:30030361
- Atp5pf (ATP synthase peripheral stalk subunit F6): involved in, ISO
- Ndufv3 (NADH:ubiquinone oxidoreductase core subunit V3): involved in, NAS PMID:30030361
- Ndufa2 (NADH:ubiquinone oxidoreductase subunit A2): involved in, NAS PMID:30030361
- Atp5f1b (ATP synthase F1 subunit beta): involved in, IBA; IEA; ISO
- Ndufb6 (NADH:ubiquinone oxidoreductase subunit B6): involved in, NAS PMID:30030361
- Ndufs7 (NADH:ubiquinone oxidoreductase core subunit S7): involved in, NAS PMID:30030361
- Ndufv1 (NADH:ubiquinone oxidoreductase core subunit V1): involved in, NAS PMID:30030361
- Ndufs2 (NADH:ubiquinone oxidoreductase core subunit S2): involved in, NAS PMID:30030361
- Ndufb10 (NADH:ubiquinone oxidoreductase subunit B10): involved in, NAS PMID:30030361
- mt-Nd4l (NADH dehydrogenase 4L, mitochondrial): involved in, NAS PMID:30030361
- Ndufb7 (NADH:ubiquinone oxidoreductase subunit B7): involved in, NAS PMID:30030361
- Ndufc2 (NADH:ubiquinone oxidoreductase subunit C2): involved in, NAS PMID:30030361
- Ndufs1 (NADH:ubiquinone oxidoreductase core subunit S1): involved in, NAS PMID:30030361
- Sdha (succinate dehydrogenase complex, subunit A, flavoprotein (Fp)): involved in, NAS PMID:30030361
- Atp5mg (ATP synthase membrane subunit g): involved in, IBA
- mt-Atp8 (ATP synthase 8, mitochondrial): involved in, IBA; ISO
- Ndufab1 (NADH:ubiquinone oxidoreductase subunit AB1): involved in, NAS PMID:30030361
- Ndufa9 (NADH:ubiquinone oxidoreductase subunit A9): involved in, NAS PMID:30030361
- Ndufb3 (NADH:ubiquinone oxidoreductase subunit B3): involved in, NAS PMID:30030361
- Atp5mf (ATP synthase membrane subunit f): involved in, IBA; ISO
- Ndufa10 (NADH:ubiquinone oxidoreductase subunit A10): involved in, NAS PMID:30030361
- Ndufb4 (NADH:ubiquinone oxidoreductase subunit B4): involved in, NAS PMID:30030361
- Atp5po (ATP synthase peripheral stalk subunit OSCP): involved in, IBA; IEA; ISO
- Ndufb5 (NADH:ubiquinone oxidoreductase subunit B5): involved in, NAS PMID:30030361
- Ndufa3 (NADH:ubiquinone oxidoreductase subunit A3): involved in, NAS PMID:30030361
- Ndufs6 (NADH:ubiquinone oxidoreductase core subunit S6): involved in, NAS PMID:30030361
- mt-Nd4 (NADH dehydrogenase 4, mitochondrial): involved in, NAS PMID:30030361

Genes annotated directly: involved in, IEA; ISO (4):
Atp5f1a Atp5f1d Atp5pd mt-Atp6

Complexes and other annotated entities (2):
- Mitochondrial respiratory chain complex I: involved in, NAS PMID:30030361
- Mitochondrial respiratory chain complex II: involved in, NAS PMID:30030361

GO term: proton motive force-driven mitochondrial ATP synthesis
The chemical reactions and pathways resulting in the formation of ATP driven by transport of protons across a mitochondrial membrane to generate an electrochemical gradient (proton-motive force).
Identifier: GO:0042776
Parent terms: is a proton motive force-driven ATP synthesis; part of oxidative phosphorylation
